Organism: Homo sapiens
Source: ChEA3 tissue library, lung
Content: genes co-expressed with the factor in samples of this tissue

Co-expressed genes (300):
RUFY2, AS3MT, ZNF490, RBM43, RP11-546B8.5, ZFHX4, NCBP3, TSEN2, LRRC58, MTND1P15, ZNF780B, CTC-329H14.1, ZNF675, RP11-151F5.2, SCAI, DGCR5, SPDYE21, AOC4P, KBTBD12, RPL21P112, RP11-771F20.1, RP11-465N4.2, PCDHA9, ZNF208, TMEM14DP,
MCM9, MAPKAPK5, METTL2B, LRRC3, C2orf92, SMARCE1P1, ATP1A4, HSPA8P18, ZNF557, MRE11, ZNF716, ZNF497, HMGB1P45, ZFP14, RP11-305B6.1, CCDC150, KCNA7, ZNF724, RP3-499B10.3, RFTN2, COL27A1, FGF9, RPS6P20, RBM41, RCVRN,
ZNF790, CPB1, FZD3, MGA, GTPBP10, SLITRK5, RALBP1, MTND4P30, MAPT, ZNF529, ZNF383, SLC7A9, AC110926.4, TAS2R13, CRACR2A, MPHOSPH9, RP11-551L14.4, RP11-434D12.1, ZNF814, ZNF260, RP11-529H20.3, ZNF891, LRRC37A3, TMEM266, ZNF568,
ZNF813, AC006335.11, SFXN5, ZNF234, MEIOC, ZNF785, LENG9, DNAH14, RNF214, CTD-3006G17.2, LRCH3, MTF2, SLC27A5, GK5, EEF1A1P4, RP11-111M22.2, ZNF169, MED18, SCO1, ZNF430, SLC7A14, ADAM1B, TSLIG3C, CCL28, MTCO1P25,
RAD51D, MRPS31P5, TUBGCP4, PLEKHD1, CEP97, RNFT2, B3GALT1, CYP2B6, CATSPERG, XPNPEP3, RP11-169L17.3, CEP295, AC074019.2, NOL9, ZNF326, GSTT4, SSTR2, WNK4, SLC24A2, FANCM, ZNF772, FSD1L, ZNF7, DHTKD1, PHKG1,
EDRF1, PKD1L2, ANKS3, LRIG2, C3orf62, PCDHGA6, RP11-597D13.7, C2orf81, AGO3, ZNF527, SRGAP1, ZNF594, PPP5D1P, ICE2, HSCB, MED17, CDH18, BRIP1, SPRYD3, FRA10AC1, FSAF1, AC008132.13, FANCF, RP11-507M3.1, RP11-849H4.2,
MMS22L, RP11-358L22.2, ZNF766, TUBGCP5, LRRC19, SAG, ZNF714, GUSBP3, RPL32P3, ZNF157, SLC13A4, E2F6, RP11-617J18.1, PUS7L, RP11-347C12.3, BNIP3P28, LGI1, ZNF283, ZC3H14, PIAS2, CTD-2542C24.2, PIK3C3, IDO2, FADS6, CDH7,
NDE1P2, ZNF850, PRKN, ARL10, ZNF674, RP13-130D24.1, KIAA1958, GARNL3, TRPM7, METTL8, TAF8, MIXL1, EVX2, TBC1D31, THOC5, ZNF558, ZNF484, TMEM105, CTD-2192J16.22, PMP2, AVL9, NPM1P39, ZNF253, ZNF483, C17orf75,
CEP192, PDCD6IPP2, NECTIN4-AS1, MBD5, RP13-93L13.2, ORC6, HECW1, CCNT1, TADA2A, ZNF461, LRRD1, ZNF417, SFXN2, COX18, RP11-339B9.1, KCNA4, RP11-701I24.1, RPGRIP1L, RP11-744K17.8, DGKB, TPH2, TMEM213, SBF2, ABHD1, DNAAF8,
ST13P5, ATXN2, RP11-365F18.3, RP11-466F5.6, SLC60A2, DISP2, FUT8, RP3-449O17.1, ZNF639, ZNF431, MYOM3, ZNF826P, DIP2C-AS1, NANOG, STXBP4, KNTC1, TMEM260, FBXL18, GEN1, MTBP, AL354828.2, OPRD1, GSTM4, ZBTB25, RSBN1L,
CPSF2, LIN28A, GTF2IRD1, SERPINA10, ANKLE1, ZNF566, STRC, LINC02210, GNB1L, KIN, GFOD2, RP5-994D16.12, RP11-3D23.1, PNLIPRP1, ABHD12B, RP11-455G16.1, UBE2Q2P2, MTND2P12, SRP54-AS1, RDM1, SMAD2, GABRA4, TPM4P1, ZNF506, ZNF839,
FUT1, NPM1P33, MLIP, MLYCD, PCBD2, WDR73, MYO19, ANKLE2, TFDP2, LASP1NB, FLVCR1, CA5A, YAF2, ZNF43, ZNF551, IRGQ, RP11-464D20.2, CDH12, NOTO, SLC10A1, THAP6, ZNF8, CTC-539A10.7, NBR2, RIF1

Transcription factor: ZFP30 (ZFP30 zinc finger protein)
